Compounds and their targets, DGIdb
Organism: Homo sapiens
Each line gives the genes, then the name.

TNKS (inhibitor; GuideToPharmacology); TNKS2 (inhibitor; GuideToPharmacology) -> NVP‐TNKS656
TNKS (inhibitor; GuideToPharmacology); TNKS2 (inhibitor; GuideToPharmacology) -> COMPOUND 21 [PMID: 34141085]
TNKS (inhibitor; GuideToPharmacology); TNKS2 (inhibitor; GuideToPharmacology) -> RK-287107
TNKS (inhibitor; GuideToPharmacology); TNKS2 (inhibitor; GuideToPharmacology); APC (JAX-CKB) -> BASROPARIB
TNKS2 (inhibitor; GuideToPharmacology) -> OM-1700
TNNC2 (activator; ChEMBL, TTD); TNNI2 (activator; ChEMBL); TNNT3 (activator; ChEMBL) -> TIRASEMTIV
TNNC2 (activator; ChEMBL, TTD); TNNT3 (activator; ChEMBL); TNNI2 (activator; ChEMBL) -> RELDESEMTIV
TNNI3K (inhibitor; GuideToPharmacology); BRAF (inhibitor; GuideToPharmacology) -> GSK329
TOP1 (DTC) -> AESCULIOSIDE IIA
TOP1 (DTC) -> AESCULIOSIDE IIIF
TOP1 (DTC) -> AESCULIOSIDE IV-23D1
TOP1 (DTC) -> (20S,21S)-FLUOROCAMPTOTHECIN
TOP1 (DTC) -> AESCULIOSIDE IVB
TOP1 (DTC) -> AESCULIOSIDE IIIB
TOP1 (DTC) -> INDOTECAN
TOP1 (DTC) -> 6-OXIMOTRYPTANTHRIN
TOP1 (DTC) -> MANSONONE F
TOP1 (DTC) -> AESCULIOSIDE IIC
TOP1 (DTC) -> AESCULIOSIDE IVA
TOP1 (DTC) -> 12-CHLOROEVODIAMINE
TOP1 (DTC) -> NITIDINE CHLORIDE
TOP1 (DTC) -> 10-IODOEVODIAMINE
TOP1 (DTC) -> 10-(4-PYRIDYL)CAMPTOTHECIN HCL
TOP1 (DTC) -> AESCULIOSIDE IIK
TOP1 (DTC) -> 1-METHYLEVODIAMINE
TOP1 (DTC) -> INDIMITECAN
TOP1 (DTC) -> (20S,21R)-FLUOROCAMPTOTHECIN
TOP1 (DTC) -> 2,7-BIS[2-(DIMETHYLAMINO)ACETAMIDO]ANTHRAQUINONE
TOP1 (DTC) -> 3-CHLOROEVODIAMINE
TOP1 (DTC) -> N-METHYLCALOTHRIXIN B
TOP1 (DTC) -> BROMOETHANE
TOP1 (DTC) -> (5Z,9Z)-5,9-HEXADECADIENOIC ACID
TOP1 (DTC) -> AESCULIOSIDE IIB
TOP1 (DTC) -> AESCULIOSIDE IID
TOP1 (DTC) -> AESCULIOSIDE IIIA
TOP1 (DTC) -> AESCULIOSIDE IV-23E
TOP1 (DTC) -> OLIVOMYCIN I
TOP1 (DTC) -> AESCULIOSIDEIV-23C1
TOP1 (DTC) -> NSC-341622
TOP1 (DTC) -> AESCULIOSIDE IIID
